Organism: Rattus norvegicus
Source: Rat Genome Database disease ontology annotations
Evidence codes: ISO sequence orthology

Genes annotated directly (1):
- Iqsec2 (IQ motif and Sec7 domain ArfGEF 2): ISO from OMIM; ISO from ClinVar PMID:21686261

Disease: X-linked neurodevelopmental disorder with poor or absent speech and behavioral abnormalities
A syndromic X-linked intellectual disability characterized by global developmental delay apparent from infancy, hypotonia with delayed walking or inability to walk, severe-to-profound intellectual disability with poor or absent speech, and early-onset epilepsy that has material basis in hemizygous or heterozygous mutation in the IQSEC2 gene on chromosome Xp11. Females may be less severely affected than males.
Identifier: DOID:0070698
Synonyms: NEDXSB
Parent terms: is a syndromic X-linked intellectual disability; is a X-linked dominant disease
